PM20D2 (Homo sapiens): relations recorded in curated interaction databases

PM20D2 interacts with ADCYAP1 (BioGRID) [PMID 26186194]; ANG (BioGRID) [PMID 33961781]; ANGPTL4 (IntAct/BioGRID) [PMID 28514442, 33961781]; ATF1 (BioGRID) [PMID 25192599]; BMAL1 (BioGRID) [PMID 33961781]; CA11 (BioGRID) [PMID 26186194]; CALCOCO2 (BioGRID) [PMID 33545068]; CCDC69 (BioGRID) [PMID 33961781]; CCNF (BioGRID) [PMID 33729478, 36114006]; CEP128 (IntAct/BioGRID) [PMID 26638075]; CERT1 (IntAct/BioGRID) [PMID 32296183]; CFAP107 (BioGRID) [PMID 33961781]; CNNM3 (IntAct/BioGRID) [PMID 32296183]; DALRD3 (IntAct/BioGRID) [PMID 32296183]; DDIT4L (IntAct/BioGRID) [PMID 32296183]; DEFB1 (IntAct/BioGRID) [PMID 28514442, 33961781]; DNAJA2 (BioGRID) [PMID 33957083]; DNAJC11 (IntAct/BioGRID) [PMID 32296183]; ELAVL1 (BioGRID) [PMID 19322201]; EPDR1 (IntAct/BioGRID) [PMID 32296183]; FUS (BioGRID) [PMID 25192599]; GPSM3 (BioGRID) [PMID 33961781]; HAO2 (IntAct/BioGRID) [PMID 28514442, 33961781]; HAPLN2 (IntAct/BioGRID) [PMID 32296183]; KBTBD4 (BioGRID) [PMID 33961781].
PM20D2 interacts with KEL (IntAct/BioGRID) [PMID 32296183]; KIAA1671 (IntAct/BioGRID) [PMID 28514442, 33961781]; KRT75 (IntAct/BioGRID) [PMID 32296183]; KRTAP26-1 (IntAct/BioGRID) [PMID 32296183]; LNP1 (BioGRID) [PMID 33961781]; MEOX1 (IntAct/BioGRID) [PMID 32296183]; MRPL37 (BioGRID) [PMID 26186194]; MYOZ3 (IntAct/BioGRID) [PMID 32296183]; NAA80 (IntAct/BioGRID) [PMID 32296183]; NIPAL1 (BioGRID) [PMID 33961781]; NUDT6 (BioGRID) [PMID 26186194, 33961781]; OGT (BioGRID) [PMID 32994395]; PLEKHA4 (BioGRID) [PMID 31091453]; POU6F2 (IntAct/BioGRID) [PMID 32296183]; PRIM2 (IntAct/BioGRID) [PMID 28514442, 33961781]; PRKN (BioGRID) [PMID 35256949, 35509820]; PSMA1 (IntAct/BioGRID) [PMID 32296183]; PTPN21 (BioGRID) [PMID 27432908]; REL (IntAct/BioGRID) [PMID 32296183]; RGS12 (IntAct/BioGRID) [PMID 32296183]; RP2 (IntAct/BioGRID) [PMID 32296183]; RUSC1 (IntAct/BioGRID) [PMID 32296183]; SAXO1 (IntAct/BioGRID) [PMID 32296183]; SIVA1 (IntAct/BioGRID) [PMID 32296183]; SPATA2 (BioGRID) [PMID 33961781].
PM20D2 interacts with SPATA24 (BioGRID) [PMID 33961781]; TAPBPL (IntAct/BioGRID) [PMID 32296183]; TDO2 (IntAct/BioGRID) [PMID 32296183]; TEKT2 (BioGRID) [PMID 26186194]; TK1 (IntAct/BioGRID) [PMID 28514442]; TULP3 (BioGRID) [PMID 33187986]; ZKSCAN4 (BioGRID) [PMID 33961781]; ZSCAN1 (BioGRID) [PMID 26186194].